# AGGGCUU

Organism: Homo sapiens
Source: miEAA, miRBase Seed family mature

microRNAs (1):
hsa-miR-3158-3p
